Organism: Homo sapiens
Source: Harmonizome dataset Pathway Commons Protein-Protein Interactions
Set type: interacting protein
Association: protein-protein associations from low-throughput or high-throughput protein-protein interaction data
Measurement: association by data aggregation

Genes (52):
- ADISSP (adipose secreted signaling protein)
- AURKB (aurora kinase B)
- CCDC85B (coiled-coil domain containing 85B)
- CCDC85C (coiled-coil domain containing 85C)
- CDCA2 (cell division cycle associated 2)
- CDK1 (cyclin dependent kinase 1)
- CEP57 (centrosomal protein 57)
- CNST (consortin, connexin sorting protein)
- DNAAF10 (dynein axonemal assembly factor 10)
- EP300 (EP300 lysine acetyltransferase)
- ERBIN (erbb2 interacting protein)
- KIF18A (kinesin family member 18A)
- LMTK2 (lemur tail kinase 2)
- MKI67 (marker of proliferation Ki-67)
- NUP50 (nucleoporin 50)
- PDRG1 (p53 and DNA damage regulated 1)
- PFDN2 (prefoldin subunit 2)
- PFDN6 (prefoldin subunit 6)
- PIH1D1 (PIH1 domain containing 1)
- POLR2E (RNA polymerase II, I and III subunit E)
- PPP1CA (protein phosphatase 1 catalytic subunit alpha)
- PPP1CB (protein phosphatase 1 catalytic subunit beta)
- PPP1CC (protein phosphatase 1 catalytic subunit gamma)
- PPP1R10 (protein phosphatase 1 regulatory subunit 10)
- PPP1R11 (protein phosphatase 1 regulatory inhibitor subunit 11)
- PPP1R13B (protein phosphatase 1 regulatory subunit 13B)
- PPP1R18 (protein phosphatase 1 regulatory subunit 18)
- PPP1R2 (protein phosphatase 1 regulatory inhibitor subunit 2)
- PPP1R7 (protein phosphatase 1 regulatory subunit 7)
- PPP1R8 (protein phosphatase 1 regulatory subunit 8)
- PPP1R9A (protein phosphatase 1 regulatory subunit 9A)
- PPP1R9B (protein phosphatase 1 regulatory subunit 9B)
- PPP3CB (protein phosphatase 3 catalytic subunit beta)
- RELA (RELA proto-oncogene, NF-kB subunit)
- RIF1 (replication timing regulatory factor 1)
- RPAP3 (RNA polymerase II associated protein 3)
- RRP1B (ribosomal RNA processing 1B)
- RUVBL2 (RuvB like AAA ATPase 2)
- SCRIB (scribble planar cell polarity protein)
- SHOC2 (SHOC2 leucine rich repeat scaffold protein)
- SP1 (Sp1 transcription factor)
- TOX4 (TOX high mobility group box family member 4)
- TP53 (tumor protein p53)
- TP53BP2 (tumor protein p53 binding protein 2)
- TP63 (tumor protein p63)
- TP73 (tumor protein p73)
- TPRN (taperin)
- UBC (ubiquitin C)
- URI1 (URI1 prefoldin like chaperone)
- WDR82 (WD repeat domain 82)
- YLPM1 (YLP motif containing 1)
- ZFYVE9 (zinc finger FYVE-type containing 9)

Set: PPP1R13L
protein phosphatase 1, regulatory subunit 13 like. IASPP is one of the most evolutionarily conserved inhibitors of p53 (TP53; MIM 191170), whereas ASPP1 (MIM 606455) and ASPP2 (MIM 602143) are activators of p53.[supplied by OMIM, Mar 2008] (NCBI Entrez Gene Database, 10848)
Link: http://www.ncbi.nlm.nih.gov/gene/10848
